GO term: positive regulation of lung blood pressure
Species: Homo sapiens
Database: Gene Ontology annotations
Description: The process that increases the force with which blood travels through the lungs.
Identifier: GO:0061766
Synonyms: positive regulation of pulmonary blood pressure
Parent terms: is a regulation of lung blood pressure
Aspect: biological process
Evidence codes: ISS sequence or structural similarity

Genes annotated directly (2):
- MIR199A1 (microRNA 199a-1): involved in, ISS
- MIR27B (microRNA 27b): acts upstream of, ISS PMID:25795136
